Organism: Homo sapiens
Source: Enrichr library Rare Diseases GeneRIF ARCHS4 Predictions
Set type: genes associated with a disease
Resource: https://www.ncbi.nlm.nih.gov/gene/about-generif

Genes (200):
SLC17A2, GCKR, C2, BTG4, SERPIND1, HPD, SERPINF1, C8B, APOF, EBLN1, TRIM71, AGXT, LCAT, BCL2L10, GNMT, PON1, KPNA7, UNC93A, CFHR2, ITIH4, C4BPA, GPC3, TUBB7P, CFHR1, ABCC6,
FTCD, TRIM24, PTTG1, REC114, NR5A1, ZNF840P, INHBC, WEE2, TMPRSS6, ACSS3, G6PC1, COL27A1, NLRP11, PCDH11X, AMDHD1, EZHIP, ARG1, OOEP, SLC25A47, ACTL8, RP5-966M1.6, ANG, ITIH3, UGT2B10, ASGR2,
F9, MST1P2, PABPN1L, PAH, RP1-253B10.1, CYP2D6, HSD17B6, CHD7, MBL2, TRIM77, NLRP13, F2, GGA2, DCDC2, CFAP58, C8A, F11, ASGR1, C3P1, H1-8, ORM2, RDH16, TUBB8P7, SLC13A5, FMO5,
ACCSL, SMLR1, SLC38A3, GTF2A1L, C4A, SERPINA7, CYP4A22, LGR6, TUBB8P4, ITIH1, HSF2BP, SERPINA10, CYP2C8, ADH1A, ZNF281, AFM, SERPINA5, SAA4, VTN, GLYATL1, SLC2A2, AGT, SERPINA4, ORM1, FGFR4,
CPN2, PROC, TPRXL, APOC4, MAT1A, OOSP2, DEPDC1B, TLL2, ABCG5, ABCC6P1, GEMIN5, APOA2, F7, KNG1, PROSER1, CEMIP2, DLGAP5, BOD1, SLC47A1, ALB, NAIF1, RP3-454G6.2, APOC4-APOC2, LECT2, HGFAC,
C5, C4BPB, SERPINA11, AHSG, DPPA3, CYP8B1, FGB, ADH6, AGMO, INHA, NCAPD2P1, A1BG, HPR, C3, NLRP4, APOA5, TENT4A, SEMA4G, FARP1, FGG, ITIH2, SARDH, PABPC1L, SERPINF2, MST1L,
SLC39A14, HPX, TUBB8, DHH, HP, FSHR, PHEX, JARID2, GDF9, HYAL1, MST1, NLRP9, TCF7L1, KLB, C11orf40, AMBP, SOHLH2, HPN, SLC22A1, TECTA, GLDC, CYP4A11, ABCB4, IGF2BP3, IHH,
FMO3, DPPA5, PIPOX, APOM, CYP2E1, MLXIPL, CFI, SLC22A7, FGA, USP44, ADH4, PLG, SERPINA1, DPYS, TF, APOH, CPB2, UROC1, SERPINC1, TUBBP5, ACSM2B, ANGPTL3, FGL1, PRODH2, MASP2

Set: Pituitary hormone deficiency combined 2
